Set: Brain - Anterior Cingulate Cortex (BA24) Female 60-69
Species: Homo sapiens
Database: Enrichr library GTEx Tissues V8 2023
Set type: genes expressed above or below average in a tissue or tissue sample
Resource: https://gtexportal.org/home/

Up-regulated or higher (100):
- SYN1 (synapsin I)
- MCF2L2 (MCF.2 cell line derived transforming sequence-like 2)
- KCNN1 (potassium calcium-activated channel subfamily N member 1)
- CAMK2N1 (calcium/calmodulin dependent protein kinase II inhibitor 1)
- HEPACAM (hepatic and glial cell adhesion molecule)
- CSAG1 (chondrosarcoma associated gene 1)
- AMELX (amelogenin X-linked)
- BRINP2 (BMP/retinoic acid inducible neural specific 2)
- COL20A1 (collagen type XX alpha 1 chain)
- DBX2 (developing brain homeobox 2)
- CSPG5 (chondroitin sulfate proteoglycan 5)
- CCK (cholecystokinin)
- C1QL2 (complement C1q like 2)
- MAPK8IP2 (mitogen-activated protein kinase 8 interacting protein 2)
- RAPGEF4 (Rap guanine nucleotide exchange factor 4)
- NKAIN4 (sodium/potassium transporting ATPase interacting 4)
- FAM181B (family with sequence similarity 181 member B)
- C2CD4C (C2 calcium dependent domain containing 4C)
- SYT17 (synaptotagmin 17)
- SHC3 (SHC adaptor protein 3)
- ARHGDIG (Rho GDP dissociation inhibitor gamma)
- PTN (pleiotrophin)
- AIFM3 (AIF family member 3)
- ADAP1 (ArfGAP with dual PH domains 1)
- MLC1 (modulator of VRAC current 1)
- TFPT (TCF3 fusion partner)
- RNF208 (ring finger protein 208)
- ELFN2 (extracellular leucine rich repeat and fibronectin type III domain containing 2)
- CTNND2 (catenin delta 2)
- GAREM2 (GRB2 associated regulator of MAPK1 subtype 2)
- HHIPL1 (HHIP like 1)
- NWD1 (NACHT and WD repeat domain containing 1)
- NANOS3 (nanos C2HC-type zinc finger 3)
- LHFPL3 (LHFPL tetraspan subfamily member 3)
- PHACTR3 (phosphatase and actin regulator 3)
- HES5 (hes family bHLH transcription factor 5)
- DDAH1 (dimethylarginine dimethylaminohydrolase 1)
- MYRIP (myosin VIIA and Rab interacting protein)
- ADGRB1 (adhesion G protein-coupled receptor B1)
- SHANK1 (SH3 and multiple ankyrin repeat domains 1)
- SLC6A1 (solute carrier family 6 member 1)
- NTRK2 (neurotrophic receptor tyrosine kinase 2)
- CAMK2A (calcium/calmodulin dependent protein kinase II alpha)
- SCG3 (secretogranin III)
- RNF182 (ring finger protein 182)
- FXYD7 (FXYD domain containing ion transport regulator 7)
- RGR (retinal G protein coupled receptor)
- MEIS3 (Meis homeobox 3)
- HSD11B1L (hydroxysteroid 11-beta dehydrogenase 1 like)
- KIF1A (kinesin family member 1A)
- ADCY2 (adenylate cyclase 2)
- PTPRZ1 (protein tyrosine phosphatase receptor type Z1)
- SLC1A2 (solute carrier family 1 member 2)
- GPM6A (glycoprotein M6A)
- KIF5A (kinesin family member 5A)
- NSMF (NMDA receptor synaptonuclear signaling and neuronal migration factor)
- SLCO1C1 (solute carrier organic anion transporter family member 1C1)
- SLC25A18 (solute carrier family 25 member 18)
- FEZF2 (FEZ family zinc finger 2)
- BCAN (brevican)
- NCS1 (neuronal calcium sensor 1)
- LHX2 (LIM homeobox 2)
- CRB1 (crumbs cell polarity complex component 1)
- ALDOC (aldolase, fructose-bisphosphate C)
- OLFM2 (olfactomedin 2)
- TTYH1 (tweety family member 1)
- TNR (tenascin R)
- STOX1 (storkhead box 1)
- SNPH (syntaphilin)
- PTER (phosphotriesterase related)
- SNCB (synuclein beta)
- SLC1A3 (solute carrier family 1 member 3)
- LY6H (lymphocyte antigen 6 family member H)
- PALM (paralemmin)
- DEAF1 (DEAF1 transcription factor)
- MPPED1 (metallophosphoesterase domain containing 1)
- FAM171B (family with sequence similarity 171 member B)
- GABRA2 (gamma-aminobutyric acid type A receptor subunit alpha2)
- SLC35F1 (solute carrier family 35 member F1)
- CTNNA2 (catenin alpha 2)
- LRRC3B (leucine rich repeat containing 3B)
- NPAS3 (neuronal PAS domain protein 3)
- NCAN (neurocan)
- SFXN5 (sideroflexin 5)
- MT3 (metallothionein 3)
- FAM107A (family with sequence similarity 107 member A)
- FOXG1 (forkhead box G1)
- FABP7 (fatty acid binding protein 7)
- ADCYAP1R1 (ADCYAP receptor type I)
- NR2E1 (nuclear receptor subfamily 2 group E member 1)
- ASIC2 (acid sensing ion channel subunit 2)
- NKAIN3 (sodium/potassium transporting ATPase interacting 3)
- GABRA3 (gamma-aminobutyric acid type A receptor subunit alpha3)
- IDS (iduronate 2-sulfatase)
- DRD5 (dopamine receptor D5)
- NRG3 (neuregulin 3)
- CXCL11 (C-X-C motif chemokine ligand 11)
- SLC39A12 (solute carrier family 39 member 12)
- KCNC2 (potassium voltage-gated channel subfamily C member 2)
- CACNG5 (calcium voltage-gated channel auxiliary subunit gamma 5)
